Organism: Homo sapiens
Source: Probes & Drugs

Targets (8):
- CYP2C19 (cytochrome P450 family 2 subfamily C member 19): biochemical pActivity 5.85
- CYP3A4 (cytochrome P450 family 3 subfamily A member 4): biochemical pActivity 5.85
- MEN1 (menin 1): biochemical pActivity 4.75
- CYP2D6 (cytochrome P450 family 2 subfamily D member 6 (gene/pseudogene)): biochemical pActivity 5.7
- HTT (huntingtin): biochemical pActivity 4.45
- CYP2C9 (cytochrome P450 family 2 subfamily C member 9): biochemical pActivity 5.6
- KMT2A (lysine methyltransferase 2A): biochemical pActivity 4.75
- MAPT (microtubule associated protein tau): biochemical pActivity 5.0

Compound: PD228053
